POLR2A GM12878 hg19 (part 2 of 2)
Homo sapiens, Enrichr library ENCODE TF ChIP-seq 2015

Set type: target genes near binding peaks of a transcription factor in ChIP experiments
Resource: http://genome.ucsc.edu/ENCODE/downloads.html

Genes, continued:
C1orf50 UBE2V2 MTMR9 TMEM184C SLC5A3 PDK3 DIAPH3 H3C4 LOC728875 MARK3 DZANK1 BTBD10 GPATCH11 TSEN15 PUF60 PGAM5 SDCCAG8 PHYKPL LOC100506668 LYRM2 TNFRSF19 PRC1 RFT1 RNF166 UBE2A
HBS1L TMEM134 TCL1A MRPS10 DFFB FA2H RSL1D1 PMS2 BCL2L12 DCAF10 AURKAIP1 ARPC1A RTRAF METTL15 ACSL4 PYGM CNPPD1 MTRR ZRSR2 HNRNPA0 ZNF286A PSMD2 CHMP6 KIF27 RGS16
PCMT1 SEMA7A STAG3L1 MED27 NEK10 NR4A2 AP3M1 CD72 IFT52 PDP1 PIGM TTI1 CLSTN3 PITPNB SLC37A3 SIRAL1 NQO1 HNRNPH3 H3C11 QNG1 CAMTA2 MEOX1 MRPL33 PRAP1 CUTA
ZNF528 NADSYN1 RPS6KB2 HELQ APLP2 PI4K2B CAAP1 ZFP14 ADAT2 ZNF141 RGL2 DYNC1LI1 HMGB3 RARS2 LOC100272228 B3GAT3 EID1 SNRK IFT70A SLC35F5 POM121 URGCP DDX5 ZNF516 PTENP1
SLC37A2 CILK1 DEPP1 SNORD42B TAMALIN PIGV LOC284412 LOC100130581 IRAK3 RPRD1A ATAD2 CDC23 LRPPRC ZNF449 MORN1 TBC1D20 BORCS8 MTIF3 COPG2 TIMM10B KDM5C UBXN7 LPCAT3 TNRC6A RPL19
UBE2L3 LOC100507564 MIR25 MTERF2 TRIM68 UBL5 ANP32E TMEM106A MAP3K21 SPTAN1 HAX1 LOC100506023 H2AC13 SGPP2 NARS2 PCSK7 VAMP5 APBB1IP FAM168B RBL1 DGCR6 JAKMIP2 OTUD3 KIF13B WWP1
DBT RNF181 RRM2 JPX TSR2 ATG4C PIAS1 NDUFA13 FNTA RAMAC TRAPPC4 CAMSAP2 POFUT1 CCDC191 RALA COP1 IER3 GORASP1 POLD4 ZNF224 ZNHIT6 P4HA2 COMTD1 SLC12A9 FOXM1
ABCD4 LOC100506190 ALG10B MFSD6 PHF19 COA1 SBDS ETV5 CBLB TOR1AIP2 NCR1 SNX22 PDRG1 HSCB ATP6AP1 BCKDHA TSG101 ZNF708 CCL22 GPD1L GOLGA4 MIR3939 SDR42E1 PPP5C PGGHG
DNAJB14 SLITRK6 ASB2 ARMC1 RUFY2 AKAP5 ZNF517 ATP1B3 SNORD15B IFT88 HSD17B7 BLTP3A LOC100128292 UPF3B APTX RPL35A ENTPD3-AS1 RPGRIP1L STKLD1 FKBP8 PDXDC1 LDB1 CALR METTL25B LOC100507299
LOC100506649 IQGAP1 CNP NPRL3 GRAP ASAH2B C3orf62 ERO1B PIP4K2B PDIA6 SMG6 TGS1 RMC1 ELMOD3 G3BP2 SLFNL1 XIAP NDUFB3 BBS10 MIR600 NANP TNFRSF12A IL12RB1 RRP36 SLC22A20P
SERP1 GFER KBTBD2 CHPF2 EDEM2 LNP1 UBXN2B PARP16 RPS23 BMAL1 CDCA7 RWDD2A RRM1 C1D ACP2 SPECC1L CLIC4 IFT122 IARS1 ZC3H18 TUBA1C RPL24 UQCC1 R3HCC1 SNHG8
OPN3 C2orf76 TXLNA NDUFA2 ANKEF1 CERCAM NOP56 ARL4A SRSF9 KIF20B RPL18 NPC1 COMMD10 TINF2 MAPKAPK2 SNX19 MT2A PAN2 TNFRSF6B SUFU ASL LOC145216 ARL3 MNX1-AS1 PLCXD2
NHLRC1 RPLP0 SUN1 BCL7C RABL3 LOC730101 RPS19BP1 FGD2 ABLIM2 RNF34 FSIP1 ACP1 POLR1C SMCO4 KLHL11 GDPD1 GLRX3 RHOG PRMT5 KLHL25 HMGXB3 SLC25A16 PAAF1 FAM114A2 TOR1B
GCC2 PCDHGC3 CRLS1 PSMG1 ZNF174 CHTF8 DRG2 RSPH10B CALU FGGY NDUFS8 ZC3H7A SNAPC3 MIR564 LOC100233209 SPATA33 PLCG1 ACER2 RPIA RAB11FIP2 NECAB3 SMAD2 XPO4 SLC3A2 ZMAT3
LOC100132891 SCARF1 TXNL4A ZNF573 SYNE2 PFKL SOCS4 TIGD3 ATP5F1EP2 SBNO2 RBM14-RBM4 SLC43A2 BRD8 TRAPPC14 CYB5B KPNA4 SEMA6A EID2B IDI1 FLVCR1-DT MPST GFOD3P GCFC2 HEATR5A KLHL26
GTF2F2 LOC729234 TNFRSF14 LRPAP1 ZDHHC16 PIGZ PANK4 BCL2L13 WDCP MAU2 CDC123 MOSPD2 NAGK COXFA4 MAPKBP1 RPL23AP7 MIR4665 B3GNT9 XRCC5 INTS3 LOC100507634 COPS7B TEX22 TMEM217 TCIRG1
SERTAD3 CILP2 GPM6A ZNF33B TBXAS1 GSTT1 ZNF57 PITHD1 IFI44 UCHL5 SNRNP200 CELSR3 LRRIQ3 SKP2 RHBDD1 JRK FLJ30679 LOC100288842 LRBA PPIP5K1 LMTK2 PPP1CA SYTL3 IL4I1 PPARD
YIPF5 SURF4 SNX6 RNU5D-1 CINP PDE7A ZDHHC21 TAX1BP3 PREP ERICH1 SLC35B3 LOC100507173 RPL32 PPP2R1B ZNF576 RPL39L MLLT10 PIP5K1A RPL3 AGL PCYOX1 EXT1 ZDHHC24 STAT6 FAM111B
NEU3 BRPF3 COA6 ADHFE1 SNORD4A RPL21 TMEM135 KLHDC10 SAP30BP GTSE1 DECR2 FBXL18 EDRF1 HEG1 PRELID3A VPS16 SLC35A3 CEP162 SULT1A4 JMJD6 METTL2B VPS13B MMUT MAP2K1 TSR3
ASH1L UTP6 PNLDC1 GIN1 ZNF627 SDHA NFS1 ZNF3 STAU1 LYPLA1 RHNO1 BSG ARHGAP12 C18orf32 HSPA9 ZNF799 SIGLEC6 SERBP1 LOC100505687 HSP90AA1 TFIP11 EIF2S2 MAK16 QTRT1 LACC1
DDX21 URGCP-MRPS24 MED4 BRD3 LDAH PTPN23 SDSL RNF10 TADA2B CBL FBXO11 PPP2R5A AIG1 BUD13 SMURF1 GGCX ZCRB1 SUGP2 WBP2NL WDR19 SNORD46 DKC1 CARS1 GORASP2 IFIH1
GSTK1 FAF2 CYP1B1 CCNK COASY SH3GL1 JRKL CCDC93 C21orf91 SEC23A YIPF3 ZNF611 LOC100302640 SCAND3 TUBGCP5 GIPC1 TMEM97 ADM MIR623 ZNF599 EIF3L ABHD2 SNAI1 SDHAF1 RNF122
RALY LEMD3 RRP7A BABAM1 POLR2K PAXBP1 DCAF11 NAT9 ATP6V0C MRPL43 MZB1 URB2 INPP4A CHMP4B JAKMIP1 CUL2 SCAND2P CDK5RAP1 ZNF468 SEC24C RAD52 SLC25A45 NMRK1 DDX11L2 SLFN11
RALBP1 SNORA44 PPP2R5D SNN NFATC2IP CCNI FARS2 OSTM1 DPY30 ABCF3 SPRY2 MRPS21 IGF2R LOC401588 ARL6IP1 MAGOH ARRDC2 ANKS1A FBXO22 RANGRF LOC646626 TMEM273 LOC595101 BAG1 PTCD3
RPL37A SH3BP5L RAD54B VAMP2 GDF15 FAM149B1 OSGEPL1 C1orf74 CTSS SLC5A6 POLM EEF1AKMT2 CLIP4 ZNF557 CYSTM1 CAPZB MTO1 HYOU1 MIR4515 LEKR1 ALKBH5 CAND1 ACBD3 ZNF749 SLTM
KLC1 GBA1LP CEP72 BMS1P4 PDSS1 TRAPPC11 RPL23 POLR2F COA7 MIS18A ZNF816 ATF7IP2 BRCC3 ERCC6L2 MED30 LOC729506 METTL5 ZNF280D SPIDR PMAIP1 ANKLE1 IFITM1 ATXN2 WDR54 CBLL1
ACOT9 RALGPS1 CWC25 RBM26-AS1 ARHGAP33 THOC7 CNTF RAB5C NIFK METTL17 BOD1L1 KIF11 SLC68A1 WDFY2 HNRNPM ARID4A MTA2 LOC647979 RPL10 TMEM177 MVD ZNF45 SMG7-AS1 CWC15 EXO1
CSRNP2 ACOT7 SNORD10 ZNF800 KIAA1191 CASTOR1 KMT5A NSL1 UBA6 FTH1 ZNF266 DYNC1LI2 ITSN1 TUBG2 CIAO2B PROSER1 SUPT4H1 AGO1 SSTR2 PSMB4 MAMDC4 LOC728613 TRMT10C LHPP MRPL2
NDUFB8 ZFP37 COQ10B NDUFV2 NOA1 ZMAT5 AKAP13 UBXN8 HMGCS1 EXOC8 ZNF470 NSMF RCE1 CREBBP SGO2 PTRH1 ZNF562 ENDOG ZNF850 TTC33 MAP2K5 GGH MARCHF6 MAST4 TOMM20
RAD54L ARFRP1 PSMC1 CFAP410 DSCC1 TMUB2 ARB2A SNX3 POLR2J HERC6 FBXO16 KNOP1 BICD1 SRSF10 INTS15 SETDB1 ADCK5 UAP1L1 LOC100505715 PAK4 NDUFS3 ENTR1 SGMS1 CCDC66 VBP1
SENP5 DPCD IQCB1 TLCD3A BTBD2 THOC6 DNAJC9-AS1 CHCHD10 SLC11A2 GSTZ1 ORMDL2 CPSF6 EXD2 CABYR LOC100131089 COPS2 LINC01530 UFM1 ZNF793 WAC TRIT1 UBA2 FGF14-IT1 LOC100630923 TEX9
DDX19A HPRT1 BAG2 NOP58 SRRM1 CCR10 DGAT1 NSA2 PDS5A SMYD3 WDR6 ZFP69B DNAL1 KBTBD6 MS4A1 CTSW ZSWIM3 RAB8B ZCCHC9 GTF2H2C POR PCLAF LOC440356 CIITA RBM14
GATB MARVELD1 SLC4A2 ZNF175 TCP1 NECAP1 GUSBP4 ITGA10 NGFR TROAP CHCHD2 TANC1 SLC25A15 PLOD1 LRRCC1 UQCRQ DNAJC25-GNG10 GNRH2 SLC25A1 UPF1 CTNND1 CD84 TRAIP GET1 FYRD1
FGF7P6 ALDOC COPS6 PTPN12 PIGH ZNF875 DARS2 PPFIBP1 C22orf39 LARS1 CTH NAA60 UBR4 TMEM8B CBR1 DNM1P46 PSMD8 ANKFY1 TCTA COX10 C19orf12 FARP2 TIPARP MIR4710 ZNF25
EFCAB14 DPYD DCP2 PHIP UBL7 LOC100506428 ZSWIM1 CCZ1 CTNS C2orf69 TMEM131 KCTD11 SPTSSA LMNTD2 ZNF519 RCBTB1 MIR4321 RWDD4 LOC150197 MANEAL NIPBL NDUFA3 WDR75 ZC3H7B CHDH
USP20 CEP290 PIP5KL1 VPS11 LRP10 MAP3K7 MYCBP SS18 MAN2C1 WBP1L HADHA PDP2 EPSTI1 LOC253039 THADA PNPO IFT80 FAM171B CCNB1IP1 MRPS18A RANBP1 VPS72 PABIR3 H3P6 LRRC8B
CGGBP1 RPS9 RWDD1 TBC1D30 LSG1 ARMC7 ZNF502 RER1 PRDM10-DT SMARCC1 IDH3G CSF2RB ALKBH1 MCUB GM2A EVI5L PTPN13 FKBP4 BLTP3B FBXL19 NCBP1 GUSBP1 USP46 SLC25A40 INTS12
CERS5 PGGT1B TAFAZZIN KLHL9 LRRFIP2 SNORD49B KRAS HMGN1 EXO5 NLRP1 BCS1L GABPB1-IT1 BDNF-AS TTC32 YIF1A GGA1 TAF11 MIR3667HG SS18L2 PDSS2 WASHC2A NCAPD2 GLT8D1 SUMO1 OTUD7B
TIMM17B AP3M2 HECTD1 NDE1 TIMMDC1 MIR3944 FAM86C2P CBY1 YWHAB LDAF1 CLCN2 DDX59 SYCE2 ACTR3B DRAM2 PKMYT1 MYLIP NDUFB5 LHFPL6 XPO5 ADAM23 NAPA BLNK CDC27 BPGM
THAP6 RETSAT HSBP1 MAGEH1 DUSP10 SOD1 CEACAM21 LOC100131691 ZNF35 SFXN4 SNX4 EEF1G APEH LSM5 HNRNPH1 TRAP1 PAQR3 DRG1 OSTC WDR7 ZNF543 DEDD SLC7A6 KCTD21 ATP5F1D
UEVLD MRPS28 CEBPG SLC67A2 EIF3H ABRAXAS1 SYCE3 PFKFB3 ZNF684 ERICH5 LCA5 LAP3 ERMAP DPY19L3 HOOK1 CKAP5 LOC148189 ARFIP2 NAA30 EPHB2 KLHL28 ESR2 PURPL RAD18 BCL2L2-PABPN1
CHST7 GPX1 ADPRS POLR2L ABHD17A CCDC88B GLG1 TOGARAM1 TAF5 NARF PRPF18 RAET1K LOC400604 CENPO TM2D2 RHOQ LOC728407 ZNF251 B9D2 PLCB2 ST7L ERP29 FHIP2A CLN5 ITPRIPL1
SRRM2 THAP11 HMSD NUDT4 CCAR1 GATAD2B SNURF CNEP1R1 SMU1 KAT2B SCAF11 RAB11A ZNF564 DSTYK MON2 UMODL1 LRG1 AGPS ZNF700 TLNRD1 LIMA1 SGO1 PABIR1 STEAP3 POLE4
CENPQ MARCHF2 MIR1244-2 DDX31 AHSA1 XPO7 PTS RNU6ATAC ZFAND2B ZNF155 LOC100130522 TAF9B SCAF1 TCTN2 ECPAS SLC25A6 NOP2 MAP1S GTSF1 YIPF2 GPN2 SLC25A33 CHAMP1 LINC00954 DCTD
ZNF221 CITED4 DEMA1 STYXL1 PPM1G HSPA14 SPAG9 LOC100134368 RINL TMEM214 CCT3 MDH1 GUSBP2 DZIP1 ACSF3 MIR3615 SLC49A4 CLUH RHOV WASF2 SMIM14 ELF4 TSPYL2 LENG8 PTDSS2
ETNK1 TOM1L1 PHF6 BCKDHB PITPNA AVEN EPOP ABRAXAS2 SNORA24 DNAJC25 FANCE MIR3175 DLD SNORD88C POU2AF1 SNX21 NBAS PIK3AP1 APOL1 GNPAT BSDC1 ALG5 ZBTB44 SNRNP27 LOC645212
PTPN22 UBE3D HOXB4 LINC00471 NUDT13 CHTOP THAP9 CHCHD7 FAM174A ATP7A INO80B-WBP1 IFT56 KDM2A RPS12 MAP1LC3B2 ZNF621 COMMD1 RALGDS EFR3A TNPO3 RNPS1 MEGF8 LOC100131067 INKA1 FLJ33065
ETF1 CYCS SPA17 LOC100506810 GSS FAM24B-CUZD1 ADAT3 KIF15 PIGQ KLF16 LOC729852 NMB ACOX1 PAFAH2 ATOSA HYAL3 VMP1 SNORD24 ECD LOC254128 LDLRAD3 UBALD1 CSGALNACT2 VCF1 GMPS
SNORD28 GIGYF2 SNORA71C RELB BBS1 LOC153684 LGALS9B PSMA5 MIR4489 HSPA4L ASCC3 FAM43A LOC100287765 RPL39 LOC100093631 RMI2 AREL1 SUCLG2 MPLKIP ABCB4 ZC3H12C RIT1 DICER1 CKAP2L AP1G1
CHAC1 STOML2 WDR33 SNORD119 HNRNPD TRIM37 DHRS1 FAM227B SMIM26 HNRNPLL DEF8 AFDN DNLZ CCDC7 GAA MKNK2 TRUB2 TRAPPC13 LOC100306951 PPP1R8 RSPH10B2 KCNK5 FHOD3 TRAPPC2B ZFPL1
RPS6KB1 UBQLN1 TYW1B DCAF5 MRPS16 MRGBP JAK3 LOC145783 POLR2A ARHGAP5 FZD2 HTT CYTH3 NCKIPSD ZBTB49 HPDL CCDC25 ZNF766 MTHFD1 RPL37 RBM34 NAPB SLC39A9 SNX18 RPLP1
ZNF620 SRSF11 RWDD2B ARHGAP31 SDAD1 CLCN5 CSRP2 ATL3 LOC100288069 PDHB ERCC6 EZH2 JMJD1C SIN3B CYC1 VRK2 SERGEF BFAR NMT1 STK4 SNRPD1 MCRS1 DNAJC13 ZSCAN25 ABHD8
PPCS NICOL1 CCDC47 PML RNF114 SIK1 ASB8 LIMK2 TICAM1 SLC25A24 PPP2CB PPP2R3C ZNF254 RAD9A DDX39A ARF3 MAVS ZSWIM6 SEPTIN6 UFD1 MIR4707 FSCN2 RNF40 FCHSD1 TIMM10
CC2D1A DCBLD1 LOC100507246 LOC100506844 SDF4 VPS39 FKBP15 PSMD6 ZNF17 PLD2 SRC MTCH2 DPM1 MSANTD4 HASPIN PIGG MIR3940 PLPP1 PARK7 LOC100289230 CAPN15 USP7 RNASEH2A DNAAF1 SS18L1
UPF2 SPCS1 TMEM185A MIR766 NKTR DDTL ANO6 FAN1 CHAF1B MAPK8IP3 HSPE1 E2F8 PRSS41 INO80B TCF25 SPIN4 YPEL1 DCAF7 COPS9 NCKAP1L C7orf25 PLEKHO2 ARHGEF5 TPD52L2 MAPK1
NTHL1 FAM8A1 RNF141 LRRC42 ZNF681 MARCHF3 OIP5-AS1 LYN LPAR2 LOC730091 TMEM39A SEC62 TAF2 SNX5 CFAP298 DAD1 SUMF2 SERINC5 C1orf220 NASP TMEM256-PLSCR3 MACC1 ZNF341 DBNL SHMT1
UBAC2-AS1 GNPTG UTP14A TCFL5 DPP7 BZW2 IFT70B CLEC16A MTFR1 BTBD7 SEPTIN11 TMCC3 TESK2 ESS2 POLR2B POLK SLC9A1 PQBP1 ARL2BP SRSF3 GOSR1 USP15 ALKBH2 TBX21 KIAA0319L
NCAPG2 HEBP2 CCDC124 NUFIP1 CD52 TBC1D5 EGLN3 ALAD RNF41 ZNF829 CAPRIN2 ZBTB4 NAPRT OGFRL1 CYFIP2 LMBR1L DENND1B SNRPC DGUOK PMS1 CHMP2B PAPOLA SEC11C WIZ MIR1304
PRR18 PEX39 CACYBP GAR1 PLD3 SDHAP1 CALM1 TTC36 METTL23 PTPRC GPC5 NEMF FOSB DNAJC10 MTFMT CPTP ZW10 TRMT44 WDR44 SLC35G1 MRPL41 NFAT5 TRPM2 SNRPE POLR3F
NCOR2 TMSB10 ELF3 FOXO3 SDC4 ZNF614 UBR1 ADAT1 GUK1 ZNF525 TOP3B TMEM41B EEF2K PLS1 SCAI KCND2 NARS1 ZBTB10 GRAP2 NELFA SLC38A10 OXR1 CTRL WDR55 SECISBP2
ATP5F1B ZSWIM4 C9orf85 COPS4 NUSAP1 KRIT1 C12orf57 EBI3 PRELID3B TBC1D19 UROS CAVIN3 TSPYL4 ZFYVE27 TSEN54 LOC284385 SWI5 SERTAD2 STOML1 VEZT KIF2C MIR378D2 ERCC5 PLIN3 CCDC110
CFAP36 WASL RPL23A SLC36A1 PYGO2 MRPS15 PLEKHA8P1 GATM FAM219A CYB5R4 OSR2 MYL12B ERCC3 MEX3B ARHGAP9 LOC439994 MED15 MYNN RMND5A CDK1 DBF4 KIF5A RTF2 PIGU ZNF233
BMP2K SRPRA PRKAR2A LOC100128822 SEPTIN7P2 DSN1 MORC2 BANP LOC644246 ZBTB34 DHDDS N4BP2L1 RPS19 MIR3960 PARP9 COPG1 ABCA5 NRM TRAPPC12 NDUFAF7 KPNA1 SPRING1 ADAM22 CNBP HEXA
ZNF416 PKIA TMEM248 YTHDF3 CD99L2 VWA8 CDC37L1 ITCH EHHADH ROGDI LY6S-AS1 USB1 GNL3 FAM135A RPS6KA4 SHB AP3S1 RALGPS2 KLC2 NR1H2 FASTKD4 SART1 SOD2 SMC2 RIPK2
SHFL CAPN7 PAK1IP1 KCTD9 QRICH1 ZNF142 RPS2 LOC387723 MRM3 CTDSPL2 YLPM1 IDH3A TMEM120B TAF1A MTCP1 PRMT7 RPF2 TUSC2 THEM6 ZSCAN30 HNRNPR MRPL28 WTAP KDM4D CPSF2
CCDC159 ZNF600 PTPN18 BCAS2 CLIP2 ERMARD PMM2 TRIM56 UTP3 SCAMP2 ZNF253 ERICH6 SF3B1 ATP1A1-AS1 RPL26L1 ENY2 MMGT1 ACAT1 NR4A3 ZNF554 SCAMP4 SNHG32 CHCHD1 NSMCE2 ZNF277
C5orf22 PPIH C1QBP TSLIG3C ZSCAN9 AKAP9 ZC3H15 CEP131 GLE1 TMEM243 BOLA1 ANXA11 GID4 HARS1 CD2AP EPS8 FAM78A PEX14 PIK3R6 DGKA RASD1 PNISR PDS5B TMEM11 WHRN
RNF207 ZNF542P STK17B SKIC3 LAMTOR3 SH3GLB1 SPHK2 LOC100286844 RB1 MINDY4 CUL1 LOC100268168 HAUS5 KLF5 RAD21-AS1 ATP11B CD274 XRN1 TAOK2 TPT1 IER2 ZNF92 ANKRD13C-DT ADAM17 NXT1
SLC25A23 MNX1 AMZ2P1 LOC92249 SPTY2D1 C22orf23 SPTLC1 SKIL PMS2P5 CD79B TLN1 FAM66D SLC30A9 USP21 MARS2 LOC100507462 MAML2 HIBADH DPH7 MAP3K11 LOC100507250 PPP1CC PPP2R5E XPC ZKSCAN1
IRAG2 TMA7 PPP1R12A HES3 TTC3 FPGT-TNNI3K UBE3A MINDY2 TAF1D PRPS2 PHF14 UBE2MP1 MTHFR CERT1 PICK1 AQR ZNF226 ZNF615 SLC27A4 TERF1 SAXO6 CTNNBL1 GALNT4 PMPCA HSP90AB1
ETHE1 MVP SEPTIN7 MED28 RAB23 SCLT1 MRPS27 KCNMB4 CFAP263 MAD2L1BP RPAP3 LIN7C TIMM44 STEEP1 PTMS GATD1 SPATA13 LOC100289495 LOC728739 ACAD8 SLAIN2 ARL2-SNX15 ZNF75A FIBP COG5
PIF1 NOL6 ABHD3 GTF3A SRXN1 EEF1DP3 FGF9 EPG5 ZNF43 RAB1A APBA3 SF1 INPP5E LRWD1 PDAP1 NEK9 EXOSC7 EPHX1 SMC5 WDPCP CSTF2 GRAPL WFDC3 TNFAIP8 EFCAB7
VMA12 MAGOHB MPHOSPH8 PCDH18 MRTFB ASB1 ENTPD4 NBPF1 MED6 POLR1E DPF2 DOCK4 MIR103B1 ZCCHC10 ZNF579 FHIT PACRGL ORC5 DR1 ERI3 DNAJB1 HSF2BP TBC1D24 ATAD1 WASHC4
BRF2 SMURF2 HLTF CALR3 JAGN1 TPR NUDT2 CEP89 ZNF222 SENP2 NABP2 IFNGR2 NISCH METAP1D CASP8 EDC4 TXNDC5 ANKRD52 PPP4R3A ZNF398 RIDA RHBDF2 YWHAH-AS1 SIAH2 CCDC152
DCAF16 LOC100507240 CHMP4C MRPL52 SETD4 COX6A1 GNS SIKE1 FAM174C MINDY1 METTL3 TEX30 LIN37 ARSG ZNF397 HYCC1 MCCC2 POLE3 LOC728752 MIR4521 DNAJC5 INTS13 PDLIM1 AIFM1 PPP4C
PIP4K2C IFT22 LSM11 GHRL LONP2 POLRMT U2AF1 LOC283481 RABGAP1 PTTG1IP CDK11B EIF4EBP2 CRELD1 H3-3A ZBTB26 MFHAS1 KIF18A KCTD3 NUDT9 SFT2D1 NET1 KAT5 CLP1 LIMK1 HDLBP
PRPF39 BCAR3 RHEBL1 FBXL19-AS1 LOC100128788 PET117 PIK3R5 MIR3928 CYP4V2 MCEE CEP120 UBR3 LOC643770 DNM2 TDG RDH10 LOC100289561 LOC100507086 KCNMB2 H2BC17 ZFAND2A NUDT1 MTERF1 ERAL1 APOBEC3D
UGGT1 ZDHHC4 ZNF136 NLRC3 LOC100507032 LRRC27 AAR2 HAUS8 LOC339290 PRDM1 IFI27L2 KLF3 C9orf43 NOSIP RNASEH1 CRP DCPH1 MYORG URM1 NEK4 ABHD1 PDCD11 EPC2 EIF3M SBF1
THOC2 TMEM126A MIR3651 VAV2 TMF1 ZDHHC3 BBLN MYO1E ZKSCAN8 PPP2R5B ZNF451 ZNF664 ZNF664-FAM101A XAB2 ZNF491 UBQLN2 KLHDC3 SLC20A1 PDIA4 ZNF324B SIGMAR1 BAG3 GTF2H2B ABHD5 GALNS CYBB
PLIN2 LIN7B ANKRD34A FRAT2 NHERF1 DIMT1 PSMB1 HINFP NKG7 CYP2R1 RPS7 HMGN4 MALSU1 STX10 UTP25 WDSUB1 AP2M1 GLOD4 FBL DDX17 PITRM1 GNB2 RPS16 PCNX2 ZCCHC7
CEP83 EIF2B2 HERC5 YIPF1 CEND1 ZNF805 SAMSN1 RBAK ARHGEF18 ZNG1C FGFR1OP2 USP8 FREY1 ACY3 MFSD1 KIN DUSP28 RTL6 ARL2 H3C15 NIF3L1 BBX RHOB OSGEP USP39
GOLPH3L PARP10 TAF6L RABL6 SCAMP1 EPN1 MED9 MRPS24 FSTL3 ZNF714 DUS1L STARD3NL PGK1 ZFAND6 HDHD2 OSER1 TLR6 SMARCC2 ZNF655 HELZ2 PDCD2 SPIN3 RMND5B TFCP2 TTK
SZT2 FAU MDM4 FBXO42 DQX1 ATN1 BCLAF1 KLC4 CFAP68 USP45 TSC1 PRPF4 PEX6 VTI1A AFG2A SLC10A3 NDFIP2 GRWD1 RUNDC1 RBMX2 CERK GPHRA AK9 TMEM14A SHKBP1
KPTN THAP7 DMWD MSTO2P MED31 MRPL49 USP18 ARPC4-TTLL3 PIAS3 SHARPIN THYN1 UBA1 PANK3 PRMT9 STRAP DHX8 FAM32A NDOR1 RAB18 NOP14 IMMP1L NSMCE1 PRRC2C MGMT USP11
CENPB ZNF362 ZNF622 CLCN3 OSBPL7 ULK1 RNF185 DENND1C ARFGAP1 INIP PAF1 UBA6-DT ALKBH3 ARL6IP5 IREB2 MSMO1 TARDBP GGA2 FAM120B RRAS BRMS1 WDR31 C11orf24 MLLT3 SMAD4
CCDC121 RAB4B-EGLN2 MICALL2 FAM86B2 ESYT2 POGLUT2 PSMA7 ZNF433 CLPB ANKRD17 PSMC2 LRRC8C UBE2G1 C1orf35 COX16 CXCR4 BUD23 FNIP2 HMGCR AP5S1 BAG4 TRIM35 STXBP5 ARL5B EXPH5
G6PC3 FBXO21 FUT4 SPICE1 MOAP1 ENO1 THOC1 CHSY1 DYNLL2 AMDHD2 SUDS3 ZNF616 QARS CTNNA1 FSBP RXFP4 HMBOX1 PPARG ULK3 SLC25A43 UFSP2 ADIPOR2 C9orf78 NDUFA9 FKBP3
TOMM22 H2AJ EIF2AK1 TMEM169 ATP5IF1 AP3D1 SEC24A ZNF333 CAMLG TMEM223 DNTTIP1 PROSER3 PKIG MTFR1L TAF13 ZNF271P MCM10 DIDO1 ITPKB CDC7 RNPC3 YWHAG ERH RPL22 WDR35
AFG2B TATDN2 SUPV3L1 DRC9 TMEM165 TBC1D2 TMEM68 NIPA2 PIGX ALDH18A1 TFDP1 ARL11 FADS2 CAPNS1 CPSF1 MTERF3 SC5D CARD16 IFT38 STAG3L4 SMC3 REEP3 POLR1D HSD17B7P2 MAN1A1
NRDC FCF1 ZNF41 LOC400657 NUDT4B WDR5B NHLRC3 CAPZA1 STN1 STIMATE GSTM1 NAA16 SMYD4 RBM42 SUMO1P3 NDC80 HACD3 PLPBP PNN APBB3 ARK2N R3HCC1L ZNF813 MIR3185 LOC100132774
COMMD2 LAMC1 ARMC5 CD300A NAA10 SCO1 FNDC3B ATMIN DISP3 ACY1 IFFO1 AP1AR SNX9 AK8 MDK PGD IDH1 PDCD1 TIA1 BRCA1 LOC100499484 HARS2 UBE4A TMEM116 VPS53
AXIN1 UBE2D2 IMPA1 ANP32A ITGB1 IL2RB C1orf115 TMEM35B FBXO46 C5orf15 SERINC3 CIP2A STARD3 FBXO25 ARFIP1 ZNF527 SNX11 IBTK NLN SDHC TSLIG2 H2AC15 GMCL1 RAB6C CTSD
SGPL1 GALNT18 NSUN6 ITGAV ATP10D H2BC6 ZNHIT3 FBXO32 SUPT3H TENT5C ASH2L SLC60A2 GEMIN4 CLYBL TMEM143 TMEM161A SNORD76 DCAF15 FBF1 SLC35E4 UBE2V1 POLR2D SKP1 CCDC51 DPH3
SEC24D ATP13A2 WDR89 NSDHL PSCA DTL TRPM7 ABCB7 ANKRD16 C8orf82 AIRIM LOC284408 CEACAM1 ARL6IP4 FIG4 ZNF445 ORC1 SEC22B WASHC5 EIF4G3 VDAC3 NF2 MIEF1 TMTC4 ATAD5
OGDHL KIF4A ANKMY1 NAA35 SMUG1 EIF5B ZNF431 MNDA OGG1 MSH4 DMAP1 GLIPR2 DLGAP1 CHERP MTHFS KLHL6 SF3B5 ZNF765 MTHFD2L CD86 VPS37B CLEC4A SLIRP-OT1 LIMS1 NOL8
HPS6 MED11 SLC30A6 PAPSS1 TRAF3IP2-AS1 RNF167 TMEM50A SMIM20 CDIP1 FRS3 UBXN11 RABGGTA RABGAP1L ZNF440 PBK NFIL3 MRPL55 ZC3H10 SLFN5 PPP4R1 HSF2 NDUFV3 HCG25 PUS7 KIF3A
RNU11 PSMA4 C11orf58 WASHC2EP FEN1 LOC100507501 PRMT3 DENND10P1 PCIF1 REV3L GUCY1B1 TRMT61A PTPRG LCP1 PCNX4 STMN1 NDUFAF5 ASCC2 ABCC5 TSLIG3A ZNF845 CNR2 SCPEP1 CHMP5 COX6B1
SUCLA2 PGAP1 SEC31A ZNF526 NLE1 CFAP20 OTUD6B ERAP1 HNRNPH2 ODF2L MRPL9 MTMR2 MIR24-2 GTF2H3 LINC00336 CCNG1 MPRIP PYCR2 SETDB2 NT5C3A GGCT ARMCX2 ATG4D EIF2D ATP6V0E1
NDUFAF1 LOC407835 PSMC3 ATR STX1A ARF1 H2BC14 SNORA66 PIN1 ESPL1 CEP68 YJU2B PSMB7 EIF3J RASA1 EXOC5 POLQ PRDX2 CCNT2 DDX23 SNRPD3 CDKN1C XTBD1 TAB2 GFI1
CCDC87 SNHG5 CACNB1 GPAT4 ZNF815P HERC3 PHLPP1 DMAC2L CAHM LOC339803 SLC12A2-DT ZGPAT EMC7 KDM3A GOLT1B MAN2A1 THSD1P1 PCCA RPS14 ANXA2 DERL3 ZNF843 CNOT1 UVSSA CIC
ZNF783 ARFGEF1 NDUFA10 ZNF44 MESD GPALPP1 RBIS RHBDD3 TMEM94 ZNF321P GLI4 PPP6C NSRP1 DHX15 ZFP62 KLHL12 GTPBP10 TSPYL5 LOC645431 HAP1 IDH3B RPL13 ELK3 KDELR3 KIAA1143
MAFB CALM2 USPL1 TSPAN12 ADK UBE2F ZNG1B PWP2 EIF2S1 LOC645513 DDA1 ITFG2 TAF7 SLX4 TLR10 MYL12A ANKRD37 MGME1 ATF6B FDFT1 NCBP2 ATP2C1 DOLPP1 DNAJC27 GOSR2
TRAPPC3 PIAS2 COMMD6 NUP188 DNAL4 RAB4B PHKG2 CSTB ZSCAN23 PSAP RBM8A COMMD9 MT1X PEX12 MAP4 ACYP1 IFT27 AK2 ZSCAN21 CEP20 CCDC88C MIR3613 C15orf61 RBM22 VAC14
NEK2 SOCS6 PVT1 TBC1D10C CENPV MINPP1 TP73 NELFB FBN1 LONP1 ARIH2 CNOT11 PIGC ERCC4 ZC3HAV1 ID2 AKAP1 MORN2 CDC37 MIR638 GCC1 KDM5A KAT2A JMJD8 WDR3
EBP DYNLT1 POLR2C ZNF808 PAG1 TCERG1 AMD1 PDCD7 PSMC6 LOC389458 POLH BMAL2 ZNF14 LETMD1 RERE SGCB BABAM2 UNC45A PRPSAP2 SLC25A4 ZBED8 PTRH2 PLAGL1 RBM4B APPL1
TBL2 ARL15 ENO3 FNBP1 ANGPTL6 BRAP GEMIN6 CSPP1 LMAN2L RPS27 NME4 SLC26A6 HNRNPUL2-BSCL2 PCBP4 HNRNPA3 MRM1 ZNF79 LOC100505761 PSMC5 PKP4 RCC2 FAM24B SOCS5 SSH2 TBC1D8B
NOL10 OR56B4 WFS1 GANAB EYA3 MSL3B NDUFS7 DHRS12
